# DPRX (divergent-paired related homeobox)

Organism: Homo sapiens
Source: ChEA3 tissue library, innate immunity
Content: genes co-expressed with the factor in samples of this tissue

Co-expressed genes (300):
RP11-1079K10.1, MAS1LP1, RBMY2CP, RBMY2DP, RBMY2AP, KRTAP9-1, ELOBP4, AC006366.3, AC016561.1, GRXCR1, RP6-22P16.1, MTCO1P17, RP11-536C10.20, SAR1AP3, RP11-440D17.6, OR2K2, RP11-54I5.1, CTB-25J19.1, RSL24D1P11, AC105342.1, LDHAL6EP, RP11-216M21.4, RBMY2BP, CH507-210P18.3, RP1-151B14.9,
SPATA31D1, SPATA31D4, DEFB122, CTD-2026G22.1, TMPRSS11GP, SLC9B1P4, MTATP6P27, ISCA1P2, RPL7P56, COPS5P1, OR7E111P, RPL12P42, CH17-13I23.1, KRT35, CFL1P6, GRAMD4P7, FRG2KP, AP004289.1, CTC-448F2.6, SRP72P2, GOLGA8VP, TCP11, SIGLECL1, RTP1, FREM3,
FOXD4L4, RP11-390P2.2, ANKRD18CP, PGAM1P7, DSG4, CHCHD2P9, RP11-404K5.2, CILP, RPS3AP34, NHP2P1, RP11-266L9.6, CNTNAP3P5, SCML2P2, RPSAP14, SMCO1, NBPF7P, ALG1L6P, PGAM2, TPTE, ATP12A, RP11-350E12.5, DCDC2B, LETM1P2, R3HDML, RP11-294C11.2,
RP11-403I13.4, RP11-23J9.6, DNAJA1P5, TCF3P1, SLC5A11, ANGPTL3, RP11-766F14.2, ZNF214, RNF17, HSPB9, KRTAP5-11, RP11-697E2.7, SDCBPP1, TLK2P1, SHBG, NOC2LP2, DNAJC19P5, ZNF572, LRRC71, PPP1R26P1, BFSP2, RP11-1109M24.13, TMPRSS15, TLL1, HIGD1B,
AMY2A, HNRNPA3P11, NOC2LP1, RP1-261D10.1, CALCB, RBMY2FP, WASHC2FP, RP11-532L16.1, HCG9P5, FAM110C, GTPBP3, RP11-526D8.7, SEPTIN7P1, NEMP2, IL9RP3, RP11-467J12.2, RPS26P28, CDC7, FAM30B, GOLGA6L7, NT5M, AGAP4, SETP11, PAX6, NDUFB5P1,
XXCOS-LUCA11.5, SOWAHA, CATSPERT, L3MBTL2, TYR, AC079807.3, TMEM179, RPL7P15, PTPRQ, SPATA31D3, PPIL2, LY6G6E, CFAP47, PABPC4L, RP4-800G7.2, QRSL1, TAS2R30, RP11-694I15.7, OTOGL, RP11-12J10.3, RP11-212D19.4, RP3-454G6.2, GRK7, MCHR2, ZNF500,
DOK7, BEND4, MSTO2P, PABIR1, DDHD1, ARGFXP1, ANKRD18B, ARHGEF35, INTS7, PA2G4P4, UPP2, RP11-462D18.2, PDE6C, TRAF5, FRG2C, RPUSD2, SSX3, BRAP, RP11-163E9.2, AC093162.5, GLIPR1L1, RP11-318C24.1, DEDD, RP11-401E5.2, RBAK,
EHD3, ZPR1P1, RP11-89K11.1, CLP1, TCP11L2, KLKB1, RPL21P134, SLC26A7, RPL13AP6, WBP2NL, IMMP2L, CYLC2, DNM1P46, PLA2G10, KRT19P2, ZNF345, RP11-242D8.2, INSL4, FRG1EP, STN1, FUNDC2P4, RPS4XP5, RP11-495P10.10, CWF19L2, STAP1,
MKRN9P, DGCR5, RP11-64C12.3, PPOX, INPP5E, TMPRSS2, HDHD3, GRAP, SLC39A5, PIK3IP1, ANKRD34C, RP11-383G10.3, RP11-78H18.2, DNAH6, RP11-266I3.1, HEPHL1, NANOGP1, C20orf96, TRDN, UBTFL8, RP11-362F19.2, RP11-142C4.5, VPS36, RP11-430L17.1, SCN5A,
C1orf141, GRAMD1C, VILL, SAPCD1, AP000281.1, AP000687.1, PYROXD1, CTD-2501B8.1, ZBTB20, FAHD2CP, ASB11, PCDHB13, LRRD1, PHOSPHO2, TNFSF11, HTR1D, GPAA1P2, HCG27, KAT14, OMA1, LAMB4, MAGIX, PIH1D2, PCK1, WWC3,
GNGT1, TMX2, RP11-231P20.6, GLYATL1P1, BTN3A1, CDHR2, CEP44, AL596220.1, NBEAP1, SNED1, PARP15, CALML4, FLRT1, RSPO3, CCDC154, NCKIPSD, MTRNR2L2, XX-CR54.1, AL022397.1, TADA1, AGA, OR13I1P, MAEL, PMM1, PAX1,
RUNDC1, WDR45, PVRIG, OXGR1, AOC4P, UNC45A, TCERG1L, IGHVII-44-3, RBM14, DORIP1, CCDC158, NFRKB, FAM86C2P, TPM4P1, PSMD10P2, SYCP3, RP4-814D15.2, GNRH1, RPSAP12, RANBP17, RECQL5, TTC9B, MARCHF3, AC006335.11, FBN3
